TRIM10 (Homo sapiens): relations recorded in MSigDB transcription factor motif sets

TRIM10 has its expression controlled by GATA1; GATA3; LMO2.